Organism: Homo sapiens
Source: miEAA, GO Annotations indirect mature

microRNAs (4):
- hsa-miR-192-5p
- hsa-miR-34a-5p
- hsa-miR-183-5p
- hsa-miR-7-5p

microRNA set: dTDP biosynthetic process (GO:0006233)
